Gene set: Hiv Infections
Species: Homo sapiens
Database: Harmonizome dataset DisGeNET Gene-Disease Associations
Link: https://www.disgenet.org/browser/0/1/0/C0854094
Set type: disease
Association: gene-disease associations curated from genetic association studies
Measurement: genetic association by data aggregation from genome-wide association and other genetic association studies

Genes (647):
ABCB1, ABCB6, ABCC1, ABCC2, ABCC4, ABCG2, ABL1, ABL2, ACOT1, ACTB, ACTG1, ACTR3, ADAMTS13, ADAR, ADCYAP1, ADIPOQ, AGRP, AHR, AICDA, AIRE, AKT1, ALB, ANKRD30A, ANXA2, APEX1,
APH1B, APOBEC3A, APOBEC3A_B, APOBEC3B, APOBEC3F, APOBEC3G, APOBEC3H, APOE, APOL1, ARF6, ARG1, ARHGAP44, ARHGDIB, ARHGEF2, ARHGEF5, ARMH1, ARTN, ATAD2, ATF2, ATF4, ATM, ATN1, B2M, B3GAT1, BAG3,
BCL10, BCL11B, BCL2, BCL2L1, BDNF, BECN1, BICD2, BIRC5, BMP1, BRCA1, BST2, BTBD8, CACNA2D4, CAPG, CASP1, CASP8, CAV3, CBLIF, CBLL2, CCL17, CCL18, CCL2, CCL22, CCL3, CCL3L1,
CCL3L3, CCL4, CCL4L1, CCL4L2, CCL5, CCNA1, CCNA2, CCNF, CCNT1, CCR2, CCR3, CCR5, CCR6, CCR7, CCR8, CCRL2, CD14, CD19, CD1A, CD1D, CD207, CD209, CD226, CD244, CD27,
CD274, CD28, CD300A, CD34, CD36, CD38, CD4, CD40, CD40LG, CD46, CD63, CD69, CD72, CD74, CD81, CD9, CDA, CDC42, CDK1, CDK9, CDKN1A, CDKN1B, CDKN2A, CDKN2B, CDKN2C,
CDKN3, CEBPB, CEP55, CFHR3, CFLAR, CH25H, CHI3L1, CHKA, CHP1, CIB1, CIB2, CLEC10A, CLEC4A, CLEC4D, CLEC4M, CLEC7A, CNTN6, COX8A, CPSF6, CR2, CREB1, CRYGC, CSF1, CSF2, CTLA4,
CTSB, CUL5, CUX1, CX3CR1, CXCL10, CXCL11, CXCL12, CXCL13, CXCL14, CXCL8, CXCR2, CXCR3, CXCR4, CXCR5, CXCR6, CYBB, CYP24A1, CYP27B1, CYP2B6, CYP3A5, CYP7B1, DBN1, DDX3X, DEDD, DEFA5,
DEFB1, DHPS, DIRAS1, DKK3, DNM2, DNMT1, DPF1, DPP4, DUSP5, DYNLL1, DYNLRB2, EBNA1BP2, EBP, EEF1A1, EGR1, EHMT2, EIF2AK2, EIF2AK4, ENPEP, ENTPD1, EPHA3, EPHB2, EPO, ERAL1, ERAP1,
ERAP2, ERBB2, ERG, ERVW-1, ESR1, ETS1, EXO1, EZR, FABP4, FAS, FASLG, FASN, FBN3, FCGR2A, FCGR2B, FCGR2C, FCGR3A, FCGR3B, FCN2, FCRL6, FGF3, FLNB, FN1, FOS, FOXD3,
FOXO1, FOXO3, FOXP3, FREM1, FSCN1, FUT1, FUT2, GALT, GATA1, GC, GDE1, GEM, GEMIN2, GFAP, GLRX, GLS, GNB3, GRB2, GREM1, GRM8, GZMA, GZMB, HAVCR1, HAVCR2, HCK,
HCLS1, HDAC2, HDAC3, HDAC6, HFE, HIF1A, HLA-A, HLA-B, HLA-C, HLA-DPA1, HLA-DPB1, HLA-DQA1, HLA-DQB1, HLA-DRB1, HLA-DRB3, HLA-E, HLA-F, HLA-G, HLTF, HMGB1, HMOX1, HP, HRG, HSP90AA1, HSPBP1,
HUWE1, ICAM1, ICAM3, IFI16, IFITM3, IFNA1, IFNA13, IFNA2, IFNAR1, IFNB1, IFNG, IFNGR1, IFNL3, IFNL4, IGF1, IGFBP7, IGSF8, IL10, IL12B, IL13, IL15, IL16, IL17A, IL17D, IL18,
IL19, IL1A, IL1B, IL2, IL21, IL21R, IL22, IL24, IL27, IL2RA, IL2RB, IL2RG, IL32, IL33, IL33R, IL34, IL37, IL4, IL4R, IL6, IL6ST, IL7, IL7R, IL9, INPP5D,
INSIG1, INSRR, INTS2, IPO7, IRF1, IRF3, IRF7, ISG15, ISG20, ITGB3, ITIH4, KARS1, KCNE1, KCNJ11, KHSRP, KIAA1549L, KIR2DL1, KIR2DL3, KIR2DS1, KIR2DS4, KIR3DL1, KIR3DL2, KIR3DS1, KLF2, KLRB1,
KLRC4-KLRK1, KLRK1, KMT2E, KRT20, LAG3, LAMP1, LANCL1, LBR, LCK, LGALS1, LGALS9, LIFR, LILRB1, LILRB2, LIMK1, LMNA, LONP1, LRPPRC, LTB4R, LTF, LY6E, LY75, LY75-CD302, MAP2K1, MAP4,
MAPK1, MAPK11, MAPK14, MAPK3, MAPK8, MARCHF1, MARCHF2, MARCHF8, MARCKS, MAVS, MBL2, MBP, MCL1, MCOLN1, MDM2, MDM4, MEFV, MICA, MINK1, MIP, MMP7, MPP1, MRC1, MRE11, MRPL28,
MS4A1, MSH3, MSN, MT-CO2, MTDH, MUL1, MX2, MYDGF, MYO10, NBN, NCAM1, NCR2, NEFL, NFE2L2, NHERF1, NHERF2, NLRP3, NOG, NPM1, NR1I2, NRGN, NRSN1, NUP153, NUP62, NXF1,
NXT1, OLR1, OR10A4, OXTR, P2RX1, P2RX7, P2RY2, P4HB, PATZ1, PDCD1, PDE6D, PDK1, PDLIM7, PDPN, PDZD8, PGPEP1, PHGDH, PI3, PIK3C2A, PIK3CA, PIK3CB, PIK3CD, PIK3CG, PIK3R3, PIM1,
PIN1, PLAAT4, PLB1, PLD1, PLEC, PLK1, PLN, PLP2, PLSCR1, PML, POLB, POLD4, POLE3, POLE4, POLG2, POLR1H, POM121C, POU2AF1, PPIA, PPIB, PPP1R15A, PPP1R2C, PQBP1, PRCP, PRDM1,
PRDX6, PRKCA, PRKCB, PRKN, PRNP, PROCR, PRRT2, PRTN3, PSIP1, PSMA7, PSMD12, PSMD7, PTEN, PTGS2, PTK2B, PTMA, PTPN5, PTPRC, RAB11A, RAB5A, RAB7A, RAB7B, RABEPK, RAC1, RAD18,
RAD51, RAG2, RALA, RBBP4, RBM45, RBM8A, REEP2, REG1A, RERE, RIGI, RIN2, RNASE7, RNF115, RNF2, RNH1, ROBO3, ROS1, RPS15, RPS3, RPSA, RRS1, RSAD2, RUMY1, RUMY2, RYR3,
S100B, SAFB, SAMHD1, SARDH, SCAF11, SCD5, SCT, SDK2, SEC14L2, SELL, SELPLG, SEM1, SEMA4D, SERINC5, SERPINA1, SERPINA5, SERPING1, SET, SH3RF3, SHC1, SHH, SIGLEC1, SIGLEC7, SIGMAR1, SLAMF7,
SLC12A9, SLC28A1, SLC28A3, SLFN11, SLIT2, SLIT3, SLPI, SLURP1, SMARCB1, SMOC1, SOAT1, SPN, SRL, SRSF6, SRY, STAT1, STAT3, STOML1, SUB1, SUCO, SUN1, SUN2, SWAP70, SYF2, SYP,
SYTL1, TAAR1, TAAR2, TAC1, TAF8, TAP1, TAP2, TAT, TBC1D9, TCF3, TEAD1, TET2, TFPI2, TFRC, TG, TGFB1, THBS1, TIAM1, TIMELESS, TIMP1, TIRAP, TLR10, TLR2, TLR3, TLR4,
TLR7, TLR8, TLR9, TMED2, TMEM132D, TNF, TNFRSF11B, TNFRSF1A, TNFRSF1B, TNFRSF4, TNFRSF8, TNFSF10, TNFSF11, TNFSF13B, TNPO1, TNPO3, TOLLIP, TOP2B, TP53, TP63, TPPP, TREX1, TRIM21, TRIM22, TRIM28,
TRIM33, TRIM34, TRIM5, TRIM9, TXN, UBA2, UBE2L6, USO1, USP18, USP7, VDR, VIP, VIPR1, VWF, XCL1, XIAP, XIRP1, ZAP70, ZC3H12A, ZC3H15, ZEB2, ZNF175
